Organism: Saccharomyces cerevisiae S288C
Source: Saccharomyces Genome Database phenotype annotations

Genes whose perturbation gives this phenotype (8):
- EMP70 (Emp70p): overexpression, classical genetics PMID:20681974
- NVJ2 (Nvj2p): reduction of function, systematic mutation set PMID:34663920
- PIL1 (lipid-binding protein PIL1): reduction of function, systematic mutation set PMID:34663920
- RPS14A (40S ribosomal protein uS11 RPS14A): reduction of function, systematic mutation set PMID:34663920
- SIT4 (type 2A-related serine/threonine-protein phosphatase SIT4): reduction of function, systematic mutation set PMID:34663920
- SLA1 (cytoskeletal protein-binding protein SLA1): reduction of function, systematic mutation set PMID:34663920
- SQS1 (Sqs1p): reduction of function, systematic mutation set PMID:34663920
- TMN2 (Tmn2p): overexpression, classical genetics PMID:20681974

Phenotype: metal resistance: increased (nickel sulfate)
Parent terms: is a metal resistance: increased
